Disease: Refractory Classic Hodgkin Lymphoma
Species: Homo sapiens
Database: DisGeNET, all sources
UMLS: C4524856
Class: Neoplastic Process

Score below 0.1, mostly text-mined (15):
PDCD1, CASP1, TNFRSF8, HDC, MSD, PIK3CD, RPL17, SCT, SNCA, CES2, SPATA2, PDS5B, CD274, PDCD1LG2, RPL17-C18orf32
